Organism: Caenorhabditis elegans
Source: GTRD 18.06
Method: at least one ChIP-seq meta-cluster of the factor in the promoter, -1000 to +100 bp from the transcription start site

Bound genes (275):
21ur-10079, 21ur-12279, 21ur-13802, 21ur-6715, 21ur-8481, 21ur-8766, aars-1, ain-1, arrd-21, atp-1, attf-3, bag-1, C04G6.2, C05D2.13, C06A1.9, C09B8.11, C09E7.7, C10G8.9, C10G8.t1, C15H11.13, C16C2.7, C17C3.22, C17C3.23, C18A11.13, C24H11.13,
C24H11.2, C24H11.t1, C24H12.4, C26C6.13, C26C6.14, C27D6.14, C28G1.2, C28G1.9, C28G1.t1, C30C11.14, C33G3.12, C33G3.t2, C34C12.2, C35A5.14, C37A2.t1, C44B12.9, C53B7.8, cct-1, cdc-48.1, cdgs-1, cebp-1, cfim-1, chd-7, clec-126, cox-5A,
cox-5B, cox-6B, crh-2, cyc-2.1, dap-1, din-1, dnj-13, dnsn-1, drap-1, eat-16, eef-1A.2, efl-1, egl-30, enpl-1, epg-7, epn-1, F07A11.15, F07H5.5, F13C5.2, F13D11.13, F13D11.9, F16A11.13, F26E4.14, F26E4.16, F28C10.3,
F32D8.13, F32D8.7, F36G9.4, F38E11.10, F38E11.24, F38E11.9, F40F11.3, F40F11.5, F40F11.6, F40F9.14, F40F9.15, F41D9.t3, F44E5.4, F44E5.5, F47B10.11, F52D10.12, F52D10.7, F54C9.12, F54C9.14, F54D5.18, F54D5.22, F54D5.9, F56A12.8, F56F3.10, F56F3.11,
F56H11.10, F56H11.9, F58D5.5, F59C6.16, fbxa-90, fbxb-58, fdx-2, fkh-7, ftt-2, gbb-2, gln-5, gpap-1, H01A20.2, H41C03.3, his-37, hlh-11, hsp-110, hsp-60, htz-1, icd-2, ifet-1, iff-2, imp-2, ins-39, ints-4,
K01G5.10, K11H12.12, K11H12.13, K11H12.8, kin-1, lbp-1, lec-1, lhfp-4, lin-53, lin-54, lin-66, lin-9, linc-81, linc-91, M88.10, maph-1.1, mcrs-1, mdt-18, mekk-3, mig-38, mig-5, mir-229, mir-241, mir-52, mir-64,
mir-65, mir-90, mog-4, nbet-1, ncx-5, ndua-8, nduc-2, nhr-3, npr-23, nra-2, nspc-17, ntl-11, oga-1, pin-2, pld-1, plp-2, plpp-1.3, pqn-51, pqn-59, puf-9, R04A9.t1, R05D7.2, R06C1.4, R11.t1, R11.t2,
R11.t3, R151.1, R151.14, rbc-2, rbg-1, rga-1, rpl-12, rpl-15, rpl-18A, rpl-3, rpl-35, rpn-3, rpr-1, rps-3A, scpl-3, scpr-1, sec-15, sec-61.G, serp-1.1, set-26, slc-25A42, sls-2.1, sls-2.2, sls-2.8, sms-2,
sol-1, spc-1, srh-269, sur-5, sym-4, T01C8.9, T01H3.8, T03E6.13, T03E6.t1, T04C10.7, T04C10.8, T04C10.9, T05A12.7, T09A5.18, T14G12.9, T20D4.13, T25C12.7, T26E3.13, T27A8.8, taf-12, taf-4, tasp-1, tbc-14, tim-1, tos-1,
tsr-2, ubc-3, unc-16, uri-1, vps-36, W03G11.t1, W03H9.2, W06B11.7, W06B11.9, W06H8.12, W06H8.13, W06H8.16, W06H8.17, W06H8.5, W06H8.6, W09C5.12, W09G10.t2, W09G10.t3, wapl-1, wdr-23, wve-1, wwp-1, Y110A7A.24, Y15E3A.13, Y15E3A.8,
Y17G9B.5, Y18D10A.3, Y18D10A.4, Y22D7AL.10, Y25C1A.8, Y37A1B.330, Y37A1B.332, Y37A1B.336, Y37A1B.337, Y39B6A.43, Y59A8B.37, Y59E9AL.36, Y65B4BR.10, Y71F9AR.2, Y71H2AM.20, Y71H2AM.3, Y75B8A.23, Y75B8A.49, Y97E10AR.1, Y97E10C.1, ZC506.1, zfp-1, zfp-3, zip-2, ZK1098.13

Factor: Q95QA9
